Set: hsa-miR-942
Species: Homo sapiens
Database: Harmonizome dataset TargetScan Predicted Conserved microRNA Targets
Description: microRNA 942. microRNAs (miRNAs) are short (20-24 nt) non-coding RNAs that are involved in post-transcriptional regulation of gene expression in multicellular organisms by affecting both the stability and translation of mRNAs. miRNAs are transcribed by RNA polymerase II as part of capped and polyadenylated primary transcripts (pri-miRNAs) that can be either protein-coding or non-coding. The primary transcript is cleaved by the Drosha ribonuclease III enzyme to produce an approximately 70-nt stem-loop precursor miRNA (pre-miRNA), which is further cleaved by the cytoplasmic Dicer ribonuclease to generate the mature miRNA and antisense miRNA star (miRNA*) products. The mature miRNA is incorporated into a RNA-induced silencing complex (RISC), which recognizes target mRNAs through imperfect base pairing with the miRNA and most commonly results in translational inhibition or destabilization of the target mRNA. The RefSeq represents the predicted microRNA stem-loop. [provided by RefSeq, Sep 2009] (NCBI Entrez Gene Database, 100126331)
Link: http://www.targetscan.org/cgi-bin/targetscan/vert_70/targetscan.cgi?mirg=hsa-miR-942
Set type: microRNA
Association: target gene-microRNA associations predicted using conserved miRNA seed sequences
Measurement: association by computational motif search

Genes (444):
BHLHE40, EMP2, COL6A6, SLC4A10, KNG1, ZNF536, GALNT2, HS3ST3A1, DEPDC4, RAD54B, TPST2, SMIM11, PTBP3, SENP7, ATXN7, NCKAP5, NRN1, COL4A5, IPO11, HSBP1, HTR4, CHCHD3, CHEK1, PUS7, NTM,
ZBTB18, NIPAL2, GFPT1, CCER1, GNAI3, DDX6, BCO1, TLL1, AFP, AMOT, SPMIP8, TRIM66, SRSF10, HLA-DRA, GALNT15, USP27X, GOLGB1, SMAD2, SMKR1, SERPINE1, ZDHHC5, RHOBTB3, ONECUT2, ZNRF1, PRDX3,
MED19, MTFMT, KIF3B, ZNF710, TNIK, FCRL4, TAF12, SUPT16H, C10orf62, DNAJC27, MAPK1IP1L, EIF4E3, COL11A2, PRR15, CMC2, LIN52, ZBTB39, CHUK, GLIPR1, CACNA1E, COPS2, SLC4A8, TMEM132B, LMNA, SYN1,
TNS1, PHF21A, CNGB1, ALKBH4, CD160, TGFA, B3GALNT1, KLHL15, MTARC1, DCAF1, ANOS1, SERAC1, PROSER1, PLCG1, PLTP, LAMC1, MSI1, ACE2, CD83, AKAP6, PKNOX1, GTF2A2, ZNF48, RRP36, FBXW11,
BNIP1, MPP2, TSC22D3, TEX13B, DRD5, MBD1, AGFG1, LHX6, PROM2, CEACAM16, PPP1R10, SMAD4, MYOZ2, PAX8, HNRNPU, DAG1, EPB41L5, CHIT1, ANGPTL4, IFI27, ATMIN, B4GALT3, ATP6V1C1, GDNF, TENM1,
ZNF518A, AICDA, PLXDC1, CLDN19, KCNMA1, ZBTB43, SHROOM1, RBM15, KIAA1549L, KCTD9, TMEM158, ZNF569, PCM1, MCPH1, HIPK2, TSTD3P, KRT84, SETD1B, LRP8, DLX6, NRIP2, ALAD, LARP1, TIGIT, EDN3,
LRRC41, GK5, STK36, MAPK14, MGAT3, MTURN, CDADC1, SWI5, OPCML, ZKSCAN1, APBB2, KALRN, SDK1, KANSL1, CELF1, WDFY1, SMAD7, MRAS, PANK1, GPR85, NRXN1, MTCP1, MAFA, TRAF3, CREBBP,
MELTF, SYT15, MTUS2, RIPK1, MTHFD1, CDK6, TYW3, DCX, CDKN1B, RREB1, DNMT3A, MYO1C, CSMD2, ETF1, CLIC4, TNXB, HK3, ZBTB7C, SP3, ZFYVE1, ATAT1, RFT1, NEMF, ENTPD7, CTXN3,
WBP1L, ALKBH1, LOC100507462, TXNDC5, NIPA1, PYGO2, PHAF1, CHTOP, MAFG, RNF24, CPLX1, XKRX, CERK, POC1B, SORBS1, PGAP1, CYTH1, C1orf21, CDIN1, DDX23, TRPC5OS, INKA2, YAF2, PEG10, SEPTIN6,
TMEM154, IMPG2, LYSMD1, STK40, OTUD1, FBXO34, LRRC57, CCNQ, CRKL, SLC22A15, SPTLC2, PTPRT, RNF144A, METAP1, DHRS1, IQCC, RALBP1, HOXC9, TMEM184B, EPB41L1, RMDN1, TM9SF4, OSER1, XXYLT1, ILDR2,
TLR7, SMC1A, AKNA, UBE2D3, MAT2A, NFIX, SDC4, GPC6, TFCP2L1, NDC1, SSR1, LRRC18, BAGE3, BAGE2, ADIPOR2, KCTD5, SLC11A1, USP37, ANK1, AP5S1, CBX1, GTF2I, DLX3, PDPN, PLOD2,
NPNT, SYS1, SNRK, LOC100505478, ZNF45, SCAI, SIRPB1, CRY2, WAPL, SYT2, P4HA3, TDRD6, HNRNPA1, ZCCHC3, UQCC1, TBC1D1, RTL3, BAGE4, BAGE5, EGR3, RABL3, TFAP2B, SETD1A, ATP6V0A2, VGLL3,
ASH1L, NKD1, MCTS1, NMNAT2, ITGA10, SLC2A4, SPAST, TANGO6, KIF1C, SETD7, SIPA1L3, ZEB2, CTDSPL2, MAP3K3, SMOC1, FOXJ2, ALG9, LMOD1, DPH6, TCEANC2, CNNM3, MAPK8IP3, GPR26, PAN3, RBFOX2,
CCNY, THRB, FGFRL1, LYRM9, RBBP4, NFASC, PDK3, IGF2BP1, WSCD1, MSRB3, MIDEAS, SLC19A2, LDLR, MPZ, PLCL1, ST3GAL3, ZC3H10, NRG2, HS6ST1, PER3, MAP2K4, ARHGAP29, JAKMIP3, ZNF445, TTLL4,
RNF183, TRIQK, TBC1D20, SDHC, LACC1, THRA, PODN, STK35, SPNS2, CSNK1G1, CAMKK2, MICOS10, DERL1, ADGRL1, ARFIP2, ANKRD13B, EFNB3, ESRRG, CLASP2, SLC30A6, EXOC5, TBC1D13, NOTCH2NLA, CDH22, ZKSCAN5,
IL6R, SPOCK1, ZNF704, GXYLT1, UBXN10, ZKSCAN2, RAB15, TET3, HK2, MEX3A, JCAD, MMP19, GDI1, GCNT2, MED1, ZXDC, AFF2, PLA2G12A, CBX5, TMEM268, CREBRF, DGKB, ARHGAP23, USP46, C22orf46P,
PHC2, CIT, LPP, NAV1, NFIA, TMEM178B, HNRNPA3, SHE, UBE2G1, HUNK, PTPRD, DLG2, ZNF106, DNAL1, BTRC, PLEKHM3, MR1, CLSPN, XYLT1, KPNA1, GRIA1, KLHDC10, NUFIP2, FOXP4, KCNQ3,
SDC3, PFKFB2, PRR14L, KLF3, ANKRD52, HLF, EIF4EBP2, PTGR3, TAOK1, TMCC3, DPYSL3, ATP2B2, NAA50, ZMAT3, DNAJC3, RAB11FIP4, SCML4, PLCXD3, NLN
